microRNA set: CTD-2116N20.1
Species: Homo sapiens
Database: miEAA, NPInter mature

microRNAs (1):
hsa-miR-106a-3p
